microRNA: gga-miR-6573-5p
Species: Gallus gallus
Database: miRDB v6.0
Method: targets predicted by MirTarget, scored from 50 to 100; a score above 80 is most likely real

Predicted targets, score 80 to 90 (100):
- ABAT (4-aminobutyrate aminotransferase)
- ABCC1 (ATP binding cassette subfamily C member 1)
- ADAMTS17 (ADAM metallopeptidase with thrombospondin type 1 motif 17)
- ANKRD13A (ankyrin repeat domain 13A)
- ASXL3 (additional sex combs like 3, transcriptional regulator)
- ATRN (attractin)
- C12orf75 (chromosome 12 open reading frame 75)
- C16orf52 (C16orf52 homolog)
- CBLB (Cbl proto-oncogene B)
- CCDC32 (coiled-coil domain containing 32)
- CCDC9B (CCDC9B coiled-coil domain containing 9B)
- CHST13 (carbohydrate sulfotransferase 13)
- CLCC1 (chloride channel CLIC like 1)
- CLCN1 (chloride voltage-gated channel 1)
- CNGA1 (cyclic nucleotide gated channel subunit alpha 1)
- COL6A1 (collagen type VI alpha 1 chain)
- COL6A3 (collagen type VI alpha 3 chain)
- CPEB4 (cytoplasmic polyadenylation element binding protein 4)
- CREB5 (cAMP responsive element binding protein 5)
- DAAM2 (dishevelled associated activator of morphogenesis 2)
- DDX6 (DEAD-box helicase 6)
- DIXDC1 (DIX domain containing 1)
- DNAJB14 (DnaJ heat shock protein family (Hsp40) member B14)
- EFR3A (EFR3 homolog A)
- EGLN3 (egl-9 family hypoxia inducible factor 3)
- EPHB2 (EPH receptor B2)
- FAM179B (family with sequence similarity 179 member B)
- FEM1C (fem-1 homolog C)
- FGD3 (FYVE, RhoGEF and PH domain containing 3)
- FLT4 (fms related tyrosine kinase 4)
- GDPD5 (glycerophosphodiester phosphodiesterase domain containing 5)
- GEM (GTP binding protein overexpressed in skeletal muscle)
- GJA5 (gap junction protein alpha 5)
- GPC1 (glypican 1)
- GTF3C5 (general transcription factor IIIC subunit 5)
- HAUS6 (HAUS augmin like complex subunit 6)
- HCN1 (hyperpolarization activated cyclic nucleotide gated potassium channel 1)
- HOMER1 (homer scaffolding protein 1)
- HOXB9 (homeobox B9)
- HRH2 (histamine receptor H2)
- ITGA9 (integrin subunit alpha 9)
- IYD (iodotyrosine deiodinase)
- JAKMIP2 (janus kinase and microtubule interacting protein 2)
- KCNA6 (potassium voltage-gated channel subfamily A member 6)
- KDM3B (lysine demethylase 3B)
- KDR (kinase insert domain receptor)
- KLHL40 (kelch like family member 40)
- LGALSL (galectin like)
- LOC101747995 (lymphocyte antigen 6E-like)
- LOC107055072 (uncharacterized LOC107055072)
- LOC418421 (suppressor of tumorigenicity 14 protein homolog)
- LOC421419 (uncharacterized LOC421419)
- LOC771136 (transglutaminase 6)
- LRATD1 (LRAT domain containing 1)
- LRFN2 (leucine rich repeat and fibronectin type III domain containing 2)
- LRRC32 (leucine rich repeat containing 32)
- LSP1P1 (lymphocyte-specific protein 1 pseudogene 1)
- LYST (lysosomal trafficking regulator)
- M6PR (mannose-6-phosphate receptor, cation dependent)
- MIA3 (MIA family member 3, ER export factor)
- MIER2 (MIER family member 2)
- MTSS1L (MTSS1L, I-BAR domain containing)
- NATD1 (N-acetyltransferase domain containing 1)
- NPR3 (natriuretic peptide receptor 3)
- OCSTAMP (osteoclast stimulatory transmembrane protein)
- OPCML (opioid binding protein/cell adhesion molecule like)
- PDZRN4 (PDZ domain containing ring finger 4)
- PHC3 (polyhomeotic homolog 3)
- PIAS2 (protein inhibitor of activated STAT 2)
- PLXNA4 (plexin A4)
- PPM1E (protein phosphatase, Mg2+/Mn2+ dependent 1E)
- PTTG1IP2 (PTTG1IP family member 2)
- RAB8B (RAB8B, member RAS oncogene family)
- RASL11AL (ras-like protein family member 11A-like)
- RELL1 (RELT like 1)
- SDF2L1 (stromal cell derived factor 2 like 1)
- SERTAD4 (SERTA domain containing 4)
- SLA (Src like adaptor)
- SLC16A6 (solute carrier family 16 member 6)
- SLC1A7 (solute carrier family 1 member 7)
- SLC26A1 (solute carrier family 26 member 1)
- SLC43A2 (solute carrier family 43 member 2)
- SLC7A10 (solute carrier family 7 member 10)
- SLC7A14 (solute carrier family 7 member 14)
- SMARCA2 (SWI/SNF related, matrix associated, actin dependent regulator of chromatin, subfamily a, member 2)
- SMG7 (SMG7, nonsense mediated mRNA decay factor)
- SMYD3 (SET and MYND domain containing 3)
- SPAM1 (sperm adhesion molecule 1)
- SPRY3 (sprouty RTK signaling antagonist 3)
- TMEM240 (transmembrane protein 240)
- TMEM94 (transmembrane protein 94)
- TPM1 (tropomyosin 1)
- TPM3 (tropomyosin 3)
- TRMT1L (tRNA methyltransferase 1 like)
- TTC39A (tetratricopeptide repeat domain 39A)
- USP22 (ubiquitin specific peptidase 22)
- USP47 (ubiquitin specific peptidase 47)
- VAMP1 (vesicle-associated membrane protein 1 (synaptobrevin 1))
- WDSUB1 (WD repeat, sterile alpha motif and U-box domain containing 1)
- ZFAND5 (zinc finger AN1-type containing 5)

Predicted targets, score 90 to 100 (39):
FRK, FBN1, COL1A2, TTYH3, SET, BEND4, FUNDC2, TRIM66, PPP3R1, LRRC41, NIPAL2, LCT, HOXD13, KIAA0825, NTRK2, PCCA, CBX7, PDZD8, FANCI, PSD3, FN1, FAM78A, CACNA1C, NXN, SOGA1,
XKR6, PAPOLB, LRRC66, CLIC5, PREX2, SIX1, SURF1, UBN2, SLITRK6, KLHL1, PTGFRN, IL1R2, SPSB1, KLHL18

Transcript models since retired from RefSeq, score 80 or more (88):
- XM_004935380
- XM_015293411
- XM_015286633
- XM_015287398
- XM_015282611
- XM_004937723
- XM_015286498
- XM_015298565
- XM_015298570
- XM_015295378
- XM_015286581
- XM_015278958
- XM_015279208
- XM_015300048
- XM_015297705
- XM_004937725
- XM_415687
- XM_015286643
- XM_015279212
- XM_015288984
- XM_015286584
- XM_015280493
- XM_015280412
- XM_015281092
- XM_015280977
- XM_015288813
- XM_001233229
- XM_015288799
- XM_015286657
- XM_015286558
- XM_015288805
- XM_015283123
- XM_003642612
- XM_015278314
- XM_015286485
- XM_015286473
- XM_015286547
- XM_015293018
- XM_004938296
- XM_015286464
- XM_015283803
- XM_015286607
- XM_015291480
- XM_004936764
- XM_015293332
- XM_015292714
- XM_015279211
- XM_015291385
- XM_015280413
- XM_015286507
- XM_015286652
- XM_015292274
- XM_015297738
- XM_015286510
- XM_003641286
- XM_015280344
- XM_004937731
- XM_015298569
- XM_015291474
- XM_015294043
- XM_015274672
- XM_015286441
- XM_015297731
- XM_015282612
- XM_015286598
- XM_015288794
- XM_015285145
- XM_015286578
- XM_416661
- XM_015290156
- XM_015293022
- XM_004935375
- XM_015291195
- XM_015283801
- XM_004937722
- XM_015296321
- XM_015289364
- XM_015282613
- XM_015287669
- XM_015298571
- XM_015297700
- XM_015298568
- XM_001234035
- XM_015283077
- XM_015294383
- XM_015281090
- XM_015277436
- XM_015280096
